microRNA set: NONMMUG038992
Species: Mus musculus
Database: miEAA, NPInter precursor

microRNAs (1):
- mmu-mir-21a
